Organism: Danio rerio
Source: FishEnrichr library GO Biological Process GeneRIF Predicted zscore
Set type: genes predicted for the term from their co-expression with genes already linked to it

Genes (67):
ascl1a, ascl1b, cacna1aa, cdh2, cdon, col11a2, col2a1a, col2a1b, col4a5, col4a6, crabp2a, cyp26b1, dbx1b, dla, ebf3a, elavl4, en2a, epha4a, evx2, ewsr1a, fabp7a, fezf2, fgfr2, fgfr3, gbx2,
gnrh3, gsk3ba, her12, hmx1, irx4a, isl2a, lmx1ba, mab21l1, maptb, mdka, meis1b, nanos1, neurog1, ngs, nkx6-1, notch3, nr2f1a, nr2f2, ntn1b, otpa, otpb, otx2b, pax2a, pax6b, pitx3,
robo2, robo4, s1pr1, sfrp5, shhb, shox, six3b, slc6a5, slc6a9, sparc, tet3, tfap2a, tnnt3a, tox, vax1, vsx1, vsx2

Gene set: thalamus development (GO:0021794)
